Organism: Homo sapiens
Source: KEA3, STRING.bind library
Content: physical partners from STRING

Interacting proteins (80):
A1BG-AS1, ABL1, ARAF, ARHGAP12, BNIP2, BRAF, CDC14A, CDC14B, CDC42, CDH15, CDH2, CDH4, CDK12, CDK13, CDKN3, CDON, CTNNA1, CTNNA2, CTNNB1, CUL7, DLG1, DLG2, DLG3, DUSP1, DUSP10,
DUSP16, DUSP23, DUSP9, FGFR1, FGFR2, FGFR3, FN1, FYN, GDNF, HBP1, HRAS, IGDCC4, KRAS, LAMTOR3, LRRK1, LRRK2, MAP2K1, MAP2K2, MAP2K3, MAP2K5, MAP2K6, MAPK14, MAPKAPK2, MAPKAPK3, MAPKAPK5,
MEF2A, MEF2B, MEF2C, MEF2D, MKNK1, NRAS, OBSCN, OBSL1, PEA15, PPP2CA, PPP2CB, PRTG, PTPDC1, RAC1, RAC2, RAC3, RAF1, RAP1A, RAP1B, RET, RRAS2, SDK2, SPAG9, SPEG, SRC,
TCF3, TRIO, VARS1, VCL, YES1

Kinase: MAPK11 (mitogen-activated protein kinase 11)
